Organism: Homo sapiens
Source: Enrichr library Rummagene signatures
Set type: gene sets mined from supplementary tables of open-access papers
Resource: https://rummagene.com/

Labelled up (67):
- APRT (adenine phosphoribosyltransferase)
- ARPC1A (actin related protein 2/3 complex subunit 1A)
- ATP1B1 (ATPase Na+/K+ transporting subunit beta 1)
- CCN2 (cellular communication network factor 2)
- CEACAM1 (CEA cell adhesion molecule 1)
- CEACAM5 (CEA cell adhesion molecule 5)
- CEACAM6 (CEA cell adhesion molecule 6)
- CEACAM7 (CEA cell adhesion molecule 7)
- CHCHD5 (coiled-coil-helix-coiled-coil-helix domain containing 5)
- CHMP4B (charged multivesicular body protein 4B)
- CHMP4BP1 (charged multivesicular body protein 4B pseudogene 1)
- COA8 (cytochrome c oxidase assembly factor 8)
- CST3 (cystatin C)
- CXCL1 (C-X-C motif chemokine ligand 1)
- CXCL2 (C-X-C motif chemokine ligand 2)
- CXCL3 (C-X-C motif chemokine ligand 3)
- FTL (ferritin light chain)
- FXYD5 (FXYD domain containing ion transport regulator 5)
- GNAS (GNAS complex locus)
- HMGB2 (high mobility group box 2)
- IGFBP1 (insulin like growth factor binding protein 1)
- IRF1 (interferon regulatory factor 1)
- KHDC4 (KH domain containing 4, pre-mRNA splicing factor)
- LGMN (legumain)
- LRRC42 (leucine rich repeat containing 42)
- LURAP1L (leucine rich adaptor protein 1 like)
- LY6E (lymphocyte antigen 6 family member E)
- MAPK1IP1L (mitogen-activated protein kinase 1 interacting protein 1 like)
- ME1 (malic enzyme 1)
- MRPS6 (mitochondrial ribosomal protein S6)
- NFE2L2 (NFE2 like bZIP transcription factor 2)
- OTUD1 (OTU deubiquitinase 1)
- PDK4 (pyruvate dehydrogenase kinase 4)
- PDLIM1 (PDZ and LIM domain 1)
- PFN1 (profilin 1)
- PLOD2 (procollagen-lysine,2-oxoglutarate 5-dioxygenase 2)
- PPP2CA (protein phosphatase 2 catalytic subunit alpha)
- PPP3CB (protein phosphatase 3 catalytic subunit beta)
- PRR13 (proline rich 13)
- PSG1 (pregnancy specific beta-1-glycoprotein 1)
- PSG3 (pregnancy specific beta-1-glycoprotein 3)
- PSG4 (pregnancy specific beta-1-glycoprotein 4)
- PSG6 (pregnancy specific beta-1-glycoprotein 6)
- PSG7 (pregnancy specific beta-1-glycoprotein 7)
- PSG8 (pregnancy specific beta-1-glycoprotein 8)
- PSG9 (pregnancy specific beta-1-glycoprotein 9)
- PSMA2 (proteasome 20S subunit alpha 2)
- RAD23B (RAD23 nucleotide excision repair protein B)
- RANBP9 (RAN binding protein 9)
- RBM27 (RNA binding motif protein 27)
- RPLP1 (ribosomal protein lateral stalk subunit P1)
- RPS15 (ribosomal protein S15)
- RPS19BP1 (ribosomal protein S19 binding protein 1)
- RPS5 (ribosomal protein S5)
- RPS9 (ribosomal protein S9)
- S100A14 (S100 calcium binding protein A14)
- SET (SET nuclear proto-oncogene)
- SETSIP (SET like protein)
- SMIM3 (small integral membrane protein 3)
- SPIN4 (spindlin family member 4)
- ST3GAL4 (ST3 beta-galactoside alpha-2,3-sialyltransferase 4)
- TIMP1 (TIMP metallopeptidase inhibitor 1)
- TSC22D1 (TSC22 domain family member 1)
- TUBB (tubulin beta class I)
- VDAC1 (voltage dependent anion channel 1)
- WIPF3 (WAS/WASL interacting protein family member 3)
- ZFP91 (ZFP91 zinc finger protein, atypical E3 ubiquitin ligase)

Set: PMC7553275-ppat.1008851.s008.xlsx-UP EAEC Genes overlap-Unique To Colon
Study: PMC7553275
